Betacoronavirus England 1 S protein (gene: S)
Homo sapiens, Enrichr library Virus-Host PPI P-HIPSTer 2020

Set type: human proteins that interact, or are predicted to interact, with a virus or viral protein
Resource: http://phipster.org/

Genes (30):
B2M, BRCA1, CDK2, CSNK2A1, DPP4, EGFR, ELAVL1, ESR1, FAP, FN1, GRB2, GSK3B, ITGA4, MSN, PCNA, SFN, SRC, STAT1, STAT3, TARS1, TERF1, TERF2, TRIB3, VCAM1, YWHAB,
YWHAE, YWHAG, YWHAH, YWHAQ, YWHAZ
